# triose-phosphate isomerase activity

Organism: Danio rerio
Source: Gene Ontology annotations
Aspect: molecular function
Evidence codes: IBA biological aspect of ancestor; IEA electronic annotation; ISS sequence or structural similarity

Catalysis of the reaction: D-glyceraldehyde 3-phosphate = dihydroxyacetone phosphate.

Genes annotated directly (2):
- tpi1b (triosephosphate isomerase 1b): enables, IEA; ISS; IBA
- tpi1a (triosephosphate isomerase 1a): enables, IEA; ISS; IBA

Identifier: GO:0004807
Parent terms: is a intramolecular oxidoreductase activity, interconverting aldoses and ketoses
